homologous recombination (GO:0035825)
Drosophila melanogaster, FlyEnrichr library GO Biological Process GeneRIF Predicted zscore

Set type: genes predicted for the term from their co-expression with genes already linked to it

Genes (60):
stwl, polybromo, Topors, Bub1, rig, E(bx), Acf, Rtf1, Girdin, FLASH, CycD, msl-1, tor, bam, Ranbp21, Cul1, Nup153, elg1, Mgtor, mei-S332, Klp67A, Rox8, ana1, spd-2, MAN1,
pea, Kebab, Top1, cup, ago, lola, SoYb, gwl, srl, Bap170, mud, yem, Nup358, chif, CycA, smg, nito, Sfmbt, dom, asl, mu2, ADD1, Top2, asp, polo,
dco, Grip71, CycE, mus101, phr6-4, Gem3, Hmr, Cenp-C, dup, Mcm10
